# MP_DECREASED_SUSCEPTIBILITY_TO_DOPAMINERGIC_NEURON_NEUROTOXICITY

Organism: Mus musculus
Source: MSigDB 2026.2.Mm, Mammalian Phenotype Ontology

less than normal amount of dopaminergic neuronal cell death following exposure to a neurotoxic compound, such as MPTP-induced cell death occurring through interference in mitochondrial metabolism

Members (12):
Tnfrsf1a, Slc6a3, Maob, Gpr37, Pla2g4a, Faf1, Spp1, Sncg, Parp1, Mapk10, Tnfrsf1b, Snca

Exact source: MP:0011452
